PRMT1 (protein arginine methyltransferase 1) (part 3 of 3)
Homo sapiens, TFLink, small- and large-scale evidence

Targets, continued:
NASP, GPR85, IER3IP1, OXLD1, THAP9, C5orf15, TIMM17B, NAB2, VPS16, GLRA1, ZNHIT3, GOLGA8B, MAST1, PLD3, EMC1, CELF6, BRIX1, TOMM40L, BRINP3, ATP5MC3, GABARAPL1, ENC1, GEMIN6, IGF1R, SP7,
TMEM68, ACAP2, FBXW5, TNNC2, ASAP2, SRPX2, AGPAT4, ECE1, PARD3B, USPL1, NFATC4, POLR3H, NOC2L, PBX2, WDSUB1, ITGBL1, DAG1, NXT1, STK16, ITGA2B, SNAI2, YARS1, SYNGR2, DONSON, TNFRSF19,
AOX1, PLCG2, LYRM9, STRIP1, S100A14, EIF4H, UBIAD1, NUDT5, ZNF10, USP6NL, ZBTB22, PPP2R3A, TRAF1, PWP2, EPOR, IFT122, KIF5C, ARF4, SORCS2, PLOD2, C21orf91, ZSCAN23, TUBA1C, CRTAP, RNF32,
MLF2, YES1, FANCA, HSPA9, NUPR1, ARPC1B, ATXN7L2, MRPS16, SGPL1, NDC80, SP140L, TMEM126A, INTS13, DDX51, RMDN3, MRPS34, CTDSPL, MAMDC2, ERMP1, GNAQ, CCDC127, TDP1, DENND4C, BLOC1S1, FARSA,
H2BC11, MMGT1, ZNF579, GANC, ZNF565, DYNLL2, ARMC8, TRIM27, BASP1, MRPL55, TIAL1, GOLGA7, DDX60, ARHGAP27, MAML3, CYC1, MIA3, SMARCAD1, RAB11FIP1, LPCAT3, DDX10, CNOT3, SSC5D, FCHSD2, COL9A3,
ST6GALNAC6, DUSP15, EVPL, CPM, ACTN4, CCDC9B, VGF, NCOR1, USP48, UBE2T, PCNP, MAP7D3, PHLDB2, LPAR5, NUP88, NDUFS4, AGPAT3, SLC9A6, GLB1, GREB1, HHAT, CPT2, NEDD4L, CIRBP, TMEM229B,
TSPAN4, USP31, KLHDC4, TOPORS, CDK2, SMCHD1, HSD17B4, ENPP3, ZNF229, RHPN2, PARP10, TMEM230, SLC25A13, EDC4, TRAIP, UVRAG, THBS4, HGSNAT, TGFBR1, ELAC1, SIPA1L1, MYO1E, C19orf38, MRPS30, TYSND1,
PPFIBP1, PSD, PCED1A, NUMB, CABIN1, ZFP37, BCAR1, ME2, EFCAB10, NCAPG2, FTO, CLIC4, RPS6KA4, TM4SF4, IFT172, LRRC74B, SIGMAR1, LIPT1, MGST1, RCBTB2, POM121, UNC13D, CCDC34, DYNC1I2, MOB4,
PSMF1, AP3B1, TNFSF15, ODAD4, CYFIP1, PEX6, LAMTOR4, TSPAN17, SAYSD1, CIT, FBXO24, MCEE, FAM43A, ZNF788P, NAXE, ZNF365, TAF10, TMEM147, CNTNAP5, USP12, C2orf81, LASP1, KPNA2, TFAP2E, CHPF,
CD163L1, SYNRG, FAT2, RESP18, MRPL3, THAP7, CBFA2T2, PDGFB, MVP, POLI, SMUG1, DENND6A, TNNI3K, CDC42, COPS3, FBXL17, MCM2, CAPRIN2, SEMA6B, POGZ, IK, LCA5, ATP8B1, ERGIC3, PINX1,
KCTD8, RGS9, MICOS13, PATL2, TMC7, COX7C, ARPC3, RHOBTB2, CFAP184, DOP1B, PDZRN3, SPRING, PSMD11, UBALD2, ZNF343, ZNF174, SFPQ, NDUFV1, MPP4, HIGD2B, KLHL28, TNNT1, TXNDC12, JAGN1, ENO3,
RIOK3, ASTN2, NDUFA13, UCHL5, GCN1, TBL3, EXTL3, ALDH3A1, ANKRD18B, PPP1R10, TTI2, TRBV13, GRHPR, GABARAP, C11orf24, PLEKHJ1, KBTBD6, ECHS1, PSORS1C1, PER2, CRCP, IFT25, MYBPHL, H2AC4, ITM2C,
HSPA1B, MED25, CYREN, NES, VGLL4, TRAPPC12, CES4A, PDAP1, TMEM242, APLF, RBM8A, ZSCAN21, PMAIP1, CDKN2AIP, WDR81, ALDH4A1, SCNN1D, SLC39A11, SNX14, ZFAND1, RPS24, NR4A1, RBBP8NL, STIM2, MRPL27,
COX6B1, NUSAP1, PGC, P3H2, TMEM178A, POLG, JAM3, MRPL34, TLL2, EHD2, USP28, CEACAM1, TPH2, CLIC1, EVI2A, SYT5, MED22, CCDC47, RFFL, ERRFI1, SERTAD2, MCFD2, DCAF11, ESYT3, BRSK1,
ASCC3, SMIM30, SLC2A4RG, DIP2A, NUB1, TACC2, DHX29, RPL29, KICS2, RHBDD1, STN1, SP110, TPI1, SEPTIN7, PCNX1, PRKCD, ZNF658, FTL, TLDC2, SNAP47, ZDHHC21, FAM110C, RANBP2, ARL14, ZNF254,
TMEM231, SMG9, E2F6, BTBD1, TENM2, TMEM183A, STAU2, AXL, R3HDM1, TDRD9, MRPS18A, NME2, IL20RA, BZW1, RBM27, TUT7, DNTTIP2, SORD, GYG1, ZDHHC14, ZNF891, RAD51, KDM4D, LARP4B, AIRIM,
SAE1, PABPN1, RHOF, NT5DC1, PASK, ZMAT2, SCFD1, BLVRB, OSBPL11, CAPS2, CAPN2, POLR3C, KIAA0753, SEPTIN9, GSPT1, NOD1, PSMA2, SYTL3, NAV2, SLC8A2, TTC16, MT-ND3, HNRNPLL, SPAG1, PSMD7,
AP3S2, FLYWCH1, MTR, ABLIM1, SLC26A4, ZNF331, C11orf68, CEP55, COPS7A, FKBP8, CST6, ELMOD2, DDAH2, PPP1R37, KIAA1217, RAP1GDS1, ATL2, RBM10, STX17, USP16, PRDM16, TIGAR, AKR1B10, ZNF419, MRPL57,
GPR3, SPMAP2L, APOOL, NOS3, MXD3, DYRK4, BRF1, NHSL3, HMGN1, PIKFYVE, ACTR1A, CPNE2, SKIC2, ANKIB1, PPME1, HBS1L, ORMDL2, MAPT, TDP2, AQP6, TRNAU1AP, GPAA1, RAB25, ABITRAM, KLRG1,
ZKSCAN2, RRP9, XPO5, MAP1S, ARL2BP, EXOSC5, CNIH4, NOL9, TMEM154, ZNF302, GPHA2, OGA, PSG6, TEF, IER2, ELOVL6, CFAP410, SEH1L, DDX49, DUSP13B, CDC42SE2, POLE3, ZRANB2, NPRL2, MST1,
MPV17, STK36, TAF6, TRIM65, DIABLO, THUMPD2, CYSRT1, TXN, DCLK1, SDHA, NAA16, AK4, TTC23, TRAPPC3, MAP1LC3A, GMFG, BKGD, ALPK1, GLI4, ODC1, CCT4, CDKL2, TMOD4, RBL2, SEC61A2,
POLR2H, C5orf46, ACBD4, ATP6V0D1, HECA, MRPL40, HSF2, METTL21A, WDR31, FNTA, HLA-G, USP2, COLGALT1, CDKN1B, WWC1, MRPS7, RASSF6, SRSF9, TAB3, MAPKAPK3, METAP2, MIER1, TRMT10C, BICDL1, NPIPB8,
ARHGEF28, NFYA, PRSS50, TMEM106B, TSPYL4, AKAP3, DPYSL3, RNF187, NDUFB2, FAR1, TMEM205, SAMD9L, ZNF470, FAM117B, EHHADH, VDAC3, ZNF689, ADCY9, CHTF8, CHD1L, DLC1, ARFIP2, CNST, TUBGCP6, TMEM54,
FAM117A, GPR157, KIAA1328, RGL1, XRN1, PRRC2A, TFAP4, SMIM14, ZNF568, SYTL1, UMPS, RBM34, RABEPK, PSME3IP1, FBLN1, CDC25C, MORC4, JMY, FPGT, GEMIN8, MRPL30, NSUN2, VPS13A, WEE1, PNMT,
SPAG7, CBLB, MED8, KANK2, UBE4A, SCAMP2, ASCC2, B3GNT5, C8orf82, BNIP3L, ANP32E, RBM17, UBLCP1, TSEN15, ARIH2, PARN, OSGIN2, RPRD2, MET, SERBP1, NIN, KAT2A, STAP2, TRIM63, DUSP8,
LSM1, SLC71A2, ADCY7, FRRS1L, DHX9, PRSS27, RBCK1, NUTM1, PRPF40B, COMMD8, PDE5A, PEX19, LGMN, DCP1B, CCNB2, SDHAF1, APEX1, C3orf18, STAG2, MTRNR2L8, VWA2, TRIM17, KCTD5, LIG4, AARSD1,
PDP2, RTCB, TMED9, HDIP1, ATG9A, TIGD2, RNF181, TAF7, FDX2, INO80E, DPH3, RNF224, RPS29, IL15RA, PANO1, PRIM1, SCOC, CHMP5, DDRGK1, C9, ANO10, S100A13, C2orf42, SYF2, KRTAP4-7,
NDUFA12, SSH2, STRN4, KCNG3, MFHAS1, AP5M1, AKR1B15, RAF1, ATOSB, MTHFD2, MAEA, GLRX, ING2, AP1G1, SRA1, PPFIA4, NXN, CRYBG2, HNRNPH3, TMBIM4, PRMT5, NCDN, TBCB, BCL2A1, ACTL6A,
RAB1B, DNAAF2, ATP5PF, CERS3, MARCHF3, TAP2, AAAS, EGR2, RSL24D1, LHFPL4, ZNF263, QTMAN, ZNF468, F2RL1, GLT8D1, ZNF821, ZNF506, TRIM38, IVNS1ABP, PPP1R3E, ARF6, RPS6, TJAP1, ARHGAP21, AQP7,
HM13, CDC26, SEPTIN6, PHYKPL, CUX1, GSS, PTGR2, WDR54, ELOVL5, REV1, ATF4, ATXN2, IKZF2, TRIM35, ATXN7L3B, YTHDF2, LCORL, SEC61G, SLC34A1, RANGRF, BAIAP2L1, C19orf44, NUP160, TMEM109, PDE4D,
DNAAF19, ATP1A4, LRRC23, IRF2BP1, GTF2A2, BCAS4, FCHO1, ERBIN, MFGE8, SPPL2B, RER1, APBA1, ZNF644, UBXN4, BMPR2, RUBCN, SUN3, DNAH11, E2F7, RRP7A, DNAJB2, BFSP1, SMG1, SPDYA, CASP1,
ZBTB10, KIAA0513, GPR137C, TRAV36DV7, OSCAR, ZNF841, CYP39A1, FPGS, TACO1, LAMA5, EVI5L, GLI1, ASPH, LRRC8C, SLC1A4, LHFPL5, GNE, BANF1, NFX1, RAPH1, SEC61A1, ESF1, RBPJ, PALMD, KNSTRN,
RPL4, RACGAP1, PHF3, CFDP1, GTF2H4, CNOT12, DNAH3, MTUS1, POMGNT2, ISOC1, DDX60L, HAUS7, TXK, TRAP1, RPS16, MTHFS, TARS3, UGCG, SMURF1, KIF16B, BAX, PDCD11, RIBC1, WRAP53, GNB5,
TM9SF3, DERL3, SSX2IP, RASGRF1, LRP11, FN3KRP, SP3, SOHLH2, ZNF528, ADAMTSL4, CFAP57, CLPTM1L, ANAPC10, ZNF407, ZNF37A, PLD6, RCL1, DAB1, CNOT7, STARD7, B3GALNT2, MOSPD3, NUDCD2, MYO1A, ASF1B,
DTD2, FAP, LIF, MXI1, CEP170B, SEMA4F, ZNF140, ST3GAL5, SURF4, ZC3H12C, ERCC5, TTC9C, SIRT3, TFPI2, AKAP11, PLD1, PMEL, EIF3J, RELCH, CELSR1, PDPR, MCM8, NUDT4B, CHURC1, SLU7,
CHD8, TUT1, CBX8, SAMD3, SUPT20H, AGAP3, PARP1, ZNF175, MAN1C1, ZNF225, IGHMBP2, IL20RB, C2CD5, KANSL3, ZFPM2, GNAT1, SREK1, CORO2A, STPG2, MYRF, CRYBG3, MYBL1, SPATA6, MTERF3, FERMT2,
ZNF354A, RSRP1, COX8A, PSME3, CPA6, GINS3, KYAT1, SPTLC2, VANGL2, EMC7, DCUN1D4, AK7, ANKDD1A, CLCA4, MTMR2, RUFY4, MRPL49, AHNAK2, ZYX, AKR1E2, ZNF235, PHC2, STARD6, TRAM2, HOMER2,
PCDHGC5, C17orf67, VHL, ZNF410, FAT1, EXOSC7, CCND3, KLHDC2, EOLA1, STARD4, PLD5, BAZ2A, ZNF549, USP3, CAPZA1, PDLIM5, ALG1, ZNF816, UPP1, ORMDL1, RNF25, ADORA2A, SFXN5, ZNF106, SCRIB,
NAB1, SMIM29, SASS6, CRYAB, ELF1, SMCR8, EHBP1L1, TSEN2, GRAMD1A, GTPBP1, CTSD, MPC2, TSPAN10, CAVIN3, SREK1IP1, SOCS2, ARMC6, GTF2I, ACKR2, HOXC4, ISCU, ARHGAP32, ACACA, COG5, GGN,
SENP2, TMBIM6, UBAC2, ALDOA, LBX2, AKAP7, GPN1, STK38, MPV17L2, RPS4Y1, TPST1, DTNA, SCAP, LMBRD1, GSK3B, TMEM52B, RETREG3, CSTA, SYN1, SLC6A6, ZC3H8, DOC2A, SH2D4A, CCDC163, HDGFL2,
PSTPIP1, CAMP, RPL5, DLEU1, SIPA1L3, PPP2R5E, MARCHF7, NCS1, NAP1L4, TMED3, XRCC1, MUCL1, HSD17B1, PSME2, FAM50B, RPS6KB1, ECD, IQGAP3, CLDND2, ARNT, CCHCR1, RNF223, LIMD2, PTPN12, C20orf144,
CREM, SUMF2, KRT17, SETD5, NOP10, SACK1A, ETS2, RBL1, ZNF75D, RGS14, UBAC1, PTPRE, LACC1, ZNF350, NRBF2, TMEM187, CAPZB, REC8, RNASEK, SLC9B2, NUMA1, TSC22D2, PCNA, LRIG3, TUBB4B,
CFAP43, KCTD9, TMEM259, LSM5, FANCC, ACD, RARG, PWWP3A, LIG3, TMEM221, HPCAL1, RPE, NUDT12, MAZ, BRWD3, EI24, TCERG1, WASHC5, SLTM, ATP5MF-PTCD1, NEK4, FRRS1, NMNAT1, CUL7, GPC6,
VCPKMT, RDX, APPBP2, PPP2R2A, SYK, SPRR2D, DYNC1LI1, NTN4, BAD, GRAMD2B, TAS1R3, BAP1, SLC36A3, FANCE, ZNF566, RAD18, SACK1D, CLPX, CSTB, SPDL1, MUC13, DENND2B, ALDH16A1, SMARCE1, ZBTB5,
HNRNPF, ACP6, EEF1AKMT2, BCKDK, CEP112, SSBP3, TMEM67, RPL11, SIGIRR, GARNL3, OSTC, SLPI, MOV10L1, JPH2, PCLO, PPP4C, DIS3L, MRPL15, MCL1, SNX15, MARCHF5, SLC68A1, ZGRF1, PPARA, CCDC80,
SCYL2, SEMA4B, VAPA, TYW1, FEZ2, MPIG6B, TBC1D15, ACOX3, TRADD, NUFIP2, FBLN7, BCL2, GPR180, EXO1, BYSL, DDX42, CREG2, ULK2, GPN2, XRCC4, EXOC6, PET100, U2AF1L4, MRTO4, DHCR7,
TRAPPC6A, BRWD1, DPF3, SLC13A3, LRRC28, SETD4, MAP3K9, ZNF598, POLK, FBXO8, FAM177A1, REPS1, NPB, R3HDM2, JAK2, RPL17-C18orf32, IKZF5, PAWR, DEPP1, SACK1H, MCM3AP, RAD51D, SRPK2, IRX5, DHFR,
TMEM161B, TRAPPC13, FGF7, ARHGAP40, NFIA, LAMTOR3, ARID4B, NFIB, TUSC2, CCR5, FHOD1, TGM4, ZNF697, H3C15, PLXNC1, MIDEAS, SPTBN4, SPATA4, ZNF639, HTR1A, SNRK, STRADB, MAX, ARHGAP19, GGPS1,
ITPK1, GANAB, NAA38, CXADR, SH3RF2, FOXN2, MACC1, TRAF3IP2, NIBAN3, LIN28B, SELENOS, SF3A3, ANXA7, ETV2, LRP10, KCTD1, CEP57, RPS6KA1, DZIP1L, PYM1, MBLAC2, POLR3B, GALNT12, NGEF, NLRC5,
LPIN3, FEM1A, CCDC12, DLL1, ZNF3, PCGF3, SUCO, PFDN6, WDHD1, LYRM1, TTL, ZNF320, TIPE1, RSL1D1, AAR2, GALNT5, PACC1, SLC1A5, POLR1E, CTBS, RNASEH2C, HSPA2, ABLIM3, TGFBR3L, RAC1,
PYGO2, SKP2, C12orf43, DENND1A, CEP152, P2RY2, KIF2C, NLRP10, POLA2, SURF2, GPR162, MTMR10, BMS1, YWHAE, ZNF771, NAALADL2, ADTRP, TRIM69, HIPK3, SKIC8, USP11, DNAJB4, ANK3, MID1IP1, RILPL2,
CLCN6, E4F1, KIFC2, ZNF276, TMEM138, SMIM20, SYTL2, LCE3D, ETHE1, TUBB2A, FEZ1, LEMD2, APOM, CHRNB2, RIMKLB, NSD3, MAP3K20, ULK4, JOSD1, BCHE, ERLN, ASPSCR1, UBE2D3, POLR2C, ZNF358,
NDUFA6, SYNC, MCTS1, DNHD1, SFSWAP, AGO1, TFEC, RAB27A, C6orf62, SPRY2, NPHP4, SDHB, MLX, TSC2, ITPRIPL2, ARL6IP1, ZNF134, ABCB6, SYCE3, BCL10, PIGU, BUD31, LAMTOR5, SYT12, ERI2,
MIEF2, CCDC13, ZNF112, SERINC3, UIMC1, BAZ1A, ZNF486, AASDH, MROH6, TRIM34, PLA2G4D, CDON, COL6A1, SRRM1, POMT2, PADI4, COPZ2, FNDC3B, CAGE1, GART, IFT81, BRD9, RBFOX2, TANC2, HK2,
CCT7, GGT1, CHAF1B, UBE2Q1, NPHP1, ZNF526, VPS37C, GRK5, SDHC, NLRX1, SRSF11, TCF12, ETV5, CCNA2, TMED7, ZNF114, HAGH, STK26, FBXL9P, GPR17, DARS2, ZBTB6, SSR2, TAF5, RAD50,
CHSY1, KCTD7, WWOX, DBP, SUMO3, CARF, PPIP5K2, IGFBP3, LYPD3, EXOC3, PDIA3, FAM185A, RPS6KA5, FASTKD2, GPCPD1, FAM114A2, DCBLD2, SNX17, FBLIM1, BCAT2, CHM, KRT10-AS1, OGG1, VWA1, MITF,
BIN3, TMEM87B, DPYSL2, POC5, C3orf38, AREG, ARHGEF19, SEPTIN2, PMEPA1, CELSR3, EIF2S3, PLCD4, RITA1, MCCC1, ZSWIM2, ELL3, HARS1, ZBED11, LPCAT4, TAPT1, CDC25B, KATNB1, CLCN4, ANKRD49, DGKB,
DLG5, EPC2, DPF1, CFAP70, BZW2, ALG10, UGGT2, NDUFB1, EEF1A1, VEZT, ADAMTS1, CCL27, KDM3A, CNTF, PHF23, KCNAB2, BMAL2, FRAS1, CPA4, PPP1R15A, GTF3C5, NANS, SCAND1, ABCC12, HEATR1,
WDR91, ITGAL, ATP1B3, PDE6B, MEGF8, UNC5B, RBBP4, SSBP1, CREB1, UBR1, SYT8, SLC7A13, TIA1, SERAC1, CEMP1, VPS13C, ZSCAN12, EVPLL, SENP8, RBM15, JAG1, ESRRA, CCR3, SRPRA, KCTD16,
SPCS1, QRSL1, CMTM3, MAPK3, CDK20, ABHD17C, FAXC, PARP6, CD2BP2, SPG21, DMD, CD24, MT2A, NCAPD2, SSR1, PTPN2, BRSK2, MTTP, BMPR1A, NFU1, RPL12, PPP3CA, PIK3C2A, GLO1, LYSMD4,
HGFAC, YTHDF1, SLC35F5, ZSWIM6, IFT46, MAPK10, VWC2L, HEXA, GINS4, COPE, TEPSIN, TNS4, CNP, WDR5, SNTB1, ANXA6, ETFBKMT, SRSF6, ALG3, RPL22, TIMM50, DCAF4, HAUS3, DHX40, ABHD13,
PPP2CA, STT3A, TPRA1, COMT, LRCH1, ADPRH, GOT1, POLE, LYRM7, NTAN1, SGSM1, INSYN2B, ZNF25, ADNP, ABCA5, NAP1L1, ISL2, FANCI, S1PR3, PHF1, KRT8, NKIRAS2, POPDC3, RMI2, GPBP1,
CARHSP1, NSD1, TNKS2, LRMDA, LRATD2, EPHA1, AKT1S1, DNMT3A, ANKUB1, TCEANC2, TRPV3, MFF, RBBP9, ZDHHC5, IL21R, NSRP1, GLS, EIF5A, RINL, ZC2HC1C, PNKP, MRPS5, GLIS2, INVS, PNO1,
CLNS1A, TTPAL, PARD6B, LCA5L, RAB40C, UXS1, GNAL, TEDC1, DEXI, FAM228B, CTNND1, RRS1, EIF4A3, TTC32, PNMA1, ZNF474, PIAS2, PLEKHB1, ERAL1, PHKA2, EDF1, TAGLN2, RDH10, KCNAB1, DRAP1,
SCN4B, SPPL3, HAT1, LDLR, ZC3H10, KLK8, EIF4ENIF1, MTRES1, ZNF706, CD46, ATG12, NKAIN1, MTOR, KLHL5, CCDC50, CRTAM, FIP1L1, ZNF613, CLASRP, EMG1, CSF2, ATR, ZNF484, ZNF45, CENATAC,
GCFC2, KDSR, ERCC6L, ENO1, TPCN1, ZCCHC7, VEGFA, DDHD2, AMIGO3, PHF13, CHIT1, STAT2, ZNF850, MSTO1, YBX3, ATP13A4, ORC6, F11R, ARL5A, KCP, CUL3, TRMT5, SETD1A, BTF3, TRIM62,
ISLR2, TJP1, KITLG, COPS4, COL4A5, RARS1, MIPEP, CCDC82, ARL6IP6, CNOT6L, PRSS56, HINT2, LTAP1, LPXN, ZSCAN26, FMN1, OSCP1, SRCAP, FAM110A, AP1G2, ZNF142, KCNV1, TGIF1, USP7, THNSL2,
ZMPSTE24, ODAD3, GAK, ZNF408, SMCO4, ATG16L2, ZSCAN32, MSANTD4, MCM10, FYCO1, HECTD3, LYSET, RFX5, CSNK1E, PDHB, ZNF251, DDX19B, MAPRE3, PIGZ, CLOCK, CDK15, CCDC159, CAMK2D, MRPS24, TP53RK,
PTBP1, CDK13, USP54, HSPE1-MOB4, ZKSCAN4, LIX1L, CCDC106, KIAA0825, FHIP1B, PPP1CC, TELO2, P4HA2, SLC15A4, RPL23, S100B, MELK, FAM32A, LRRFIP2, DLG3, GPKOW, ACOT7, FAM50A, UTP25, APTX, NRDE2,
KAT6A, DNAI1, TNS1, FPR2, PPP6R1, MRPL9, GFM2, SCMH1, ZNF555, MICAL2, MACROD2, TBC1D10A, SAC3D1, EMP1, ESRP1, SH3BP4, SDE2, URI1, ZNF675, ZSCAN9, IL20, TAF1, DNAJC18, GARS1, SMIM7,
KRT10, TYRO3, PRKCI, EEF1AKMT4, IFI27, NFATC3, CARMIL2, TYMP, FARP1, MED18, ARHGEF38, ZBTB35, ITGAM, ENSA, RBM19, ID3, FAM120C, RWDD1, ZNF701, RHOB, STEEP1, SH3GLB2, OBSCN-AS1, HMGN4, MAPK1IP1L,
TBPL1, SLAIN2, HSF2BP, SPIN1, EFHC1, HSPA8, ABCC10, ATP6V0A2, CCNDBP1, ACAD8, ZCCHC8, SMCO2, IFT56, ACY1, NOP16, HELLS, PEF1, OXTR, REX1BD, VPS29, KDELR1, PPIB, THAP5, NDRG1, BTK,
PURG, IFT54, HERPUD1, CD276, SNX11, ADPRS, DGKQ, NAA50, ATOH1, HERC6, AMDHD2, LMO7, HEPHL1, DLX1, AHSA2P, DRG2, SNRPG, PCMT1, UBE2L5, ZNF345, LMTK3, LAD1, CHEK2, ZNF783, NUMBL,
SMARCC1, HDHD5, PSMB9, PMS1, ELMOD3, UHRF2, TENT4A, NECAP2, MAD2L2, CFAP20, NHEJ1, HOXC9, PRRX1, RAB10, AGK, SPG11, SLC25A24, PREPL, CFAP298-TCP10L, SKAP2, EPS15, HNRNPA2B1, WWTR1, SH3D19, DDX47,
MIB2, RIC8B, PLAU, KBTBD8, RPS14, CGB1, TP53BP1, SLITRK6, TRIM2, PSMC3, TNS2, GLIPR1L1, GNL1, CCDC30, DSC2, CFAP45, LGALS8, PDIA4, ACP1, YAP1, MBD5, CENPT, HOOK2, LRRC37A3, DDX17,
ZNF287, H2BC13, TAF3, GXYLT1, HIVEP3, IL11RA, ZMYM1, CUEDC2, PPP2R1B, DUSP28, COG7, ENHO, WDR27, FAM216A, OAZ1, DDR1, PIGW, CDIPT, FAM107B, SSR4, GREB1L, MEPCE, SETD7, PPBP, RIT1,
SRRM2, HSF1, EXOC2, BNC2, CKS1B, RPL7A, MEIG1, CHCHD4, MDN1, PRRG2, ZSWIM4, C5orf47, TAB1, CDH3, KCTD21, OSTF1, ATP11A, NRL, HLA-DOB, IRF2BPL, AEBP2, ZDHHC3, CIB2, MOK, NRDC,
EIF5B, EFS, PPP1R15B, GDF5, LRRC7, SLC17A6, PIGG, MMADHC, TUBE1, DYRK3, BAG5, EDRF1, FTCD, EPAS1, UBALD1, ENDOV, C2orf69, NDUFA3, MLIP, KIF27, AARS2, MACROD1, TANC1, ENPP5, ADH5,
IFTAP, CIMIP5, COL1A1, PYCR1, FXR1, TMEM128, GPSM3, SS18L1, GALNT3, WASL, TK1, CCDC124, BCL7B, EPOP, IL17RC, TRAPPC10, WDR5B, RIPK1, RPS2, RBM4, ZNG1C, INTU, OPA3, IRAK1BP1, MED27,
RAD51B, STX8, TOP6BL, MADCAM1, HEATR4, ACTR6, ZNF768, MGAT5B, TAF4, DBN1, ARMC1, POLDIP2, TMEM105, ZNF205, NDUFB8, USP20, NDUFS8, NT5C, ATP6V1E2, ECHDC1, CERS5, CXXC1, CCDC158, RDH13, RFNG,
SHMT2, STKLD1, RCN3, AMPD1, PCDHGB4, ZNF177, PIP4K2B, UBXN7, GATAD1, PARP8, MSX1, CCDC88C, FGFR1OP2, SLC71A1, GCNT2, C1QBP, PLEKHM3, HTR5A, LETMD1, SLC22A23, B3GALNT1, KMT2C, TNFRSF21, MFAP1, MEF2B,
CYB5R1, TDRD7, TCF7, ZFHX2, KCNH3, ARL11, SLC18A1, JUP, PDP1, UFC1, RGS9BP, WASF2, CEBPZ, FIG4, SP2, STK33, FBXO36, CYB561, CENPO, RSPRY1, UNC93B1, FAM184A, HEATR5B, DERA, CEP128,
USP45, SAP18, HCFC1R1, KCNH4, ST6GAL1, TMEM256-PLSCR3, FZD9, DDIT3, DNAJC4, SPINK6, REEP3, NDUFA2, RBM12B, RPS17, TMPRSS7, CNOT11, FBXL18, PIP4K2C, PCSK4, VPS25, RBMX, UBXN2B, PRMT2, HMGXB4, MUC12,
DLEC1, SASH1, SLC8A1, SETD3, SUPT5H, ARL4A, HIC1, SLF1, RWDD2B, SLC39A3, SLC25A53, FAAP24, THOC6, PDZD2, C19orf53, ZNF487, FOSL2, MYO5B, DUOX1, SMARCA5, CCNL1, B4GALT4, NOL6, LRSAM1, RSAD2,
ZNF274, SLC25A26, SESN3, GNS, FRAT1, RHOJ, EIF3G, GPR6, AKR1A1, C1orf159, METTL2A, SLC25A25, BBC3, GPC2, PTPRM, KIF21A, RFLNA, KCNJ15, APBB3, RPS6KA2, AMBRA1, UGT2B7, ATL3, RINT1, NDUFS3,
CAMK2B, ZCWPW2, ALKBH8, LSM7, TSSK6, ABI3, GGNBP2, SEC23IP, MGAT1, PAXIP1, USP25, ZMYND10, EIF3M, OPN5, PPP1R12A, RAMAC, COMTD1, PPWD1, PGBD2, PIEZO1, CYP51A1, TEX9, ARHGEF3, RPL31, CYP1B1,
KIF5B, DRC4, OSBPL10, FADD, TGOLN2, PTPN4, GOSR1, PHKA1, MAPK11, SMIM10L1, DNLZ, HHATL, ICE1, ZBTB3, ECHDC2, NDUFB10, AEN, KDM4A, LRFN4, DPM3, WIPF2, NR6A1, PUSL1, PLK2, MRPL42,
CSTF2, TMEM250, PGBD3, RPRD1A, LGALSL, ZSCAN18, PWWP2A, DLG4, ANKRD44, SLC52A2, ZNRF2, ALS2, PCBP3, CELSR2, MYO7A, ENTPD5, CFAP65, MATCAP1, VPS4A, CHD1, KLLN, SHOC2, TRPM4, RNF138, ATP2B4,
SLC9B1, CTDP1, PCGF5, PLK4, PGGT1B, SYT14, PFDN2, H2AC21, GRHL3, MEX3D, AKR1D1, VPS37A, SLC12A2, NEDD8-MDP1, SNRNP40, NMNAT2, C6orf132, PPM1J, CAB39, DCAF10, INKA1, RIN2, ZSCAN22, ABCA13, EFNA1,
BBS12, CDKL1, NAA25, ZNF300, ZFP64, STMN1, SMYD4, SH2B3, BDP1, SPAG5, PSAP, NUCKS1, ITGAE, MAP3K5, LBR, KLHL21, HS3ST1, SERPINB13, GINS2, ALDH3B2, TMEM106A, YBX1, HIP1R, MED28, EXD2,
DECR1, LZTS2, ANKRD27, PRPSAP2, RPL19, ABCD4, DIP2C, GARRE1, DIS3, MIER2, MRPL39, ZNF704, POFUT3, MUC20, KCTD10, ARPP19, PRELID1, STX19, DNAJA4, SKP1, HAS3, KRT5, TFCP2, MANBAL, SNRPD3,
TMEM86A, ZNF638, HMG20B, AZI2, ATP8B2, TMEM216, NDRG2, F3, PABPC4, MACO1, PHF5A, APLP2, HNRNPK, ZMYM5, ZFP41, SLC2A4, TAPBP, RFK, MSGN1, GPATCH4, NDUFAF7, ACTMAP, ELP2, GASK1B, FBXW2,
ZNF101, FNBP1L, NEDD4, LOXL1, SKIL, SPINK13, COX14, POU2F3, CD164, CCDC142, SRP14, NAXD, GPAT3, NAIF1, RMC1, PUS10, KCNQ2, DNAJC7, PARP3, ELMOD1, INSIG2, ZNF513, ELL2, RGPD8, ADGRF4,
MX1, MICAL1, ARID1B, ZNF583, ANO2, FCGRT, NFYB, RUVBL1, SGO2, BMF, AGO3, KIF3B, DOK7, FMO4, ABCA9, ANKRD1, PREX1, TPGS2, SATB2, MACROH2A2, COQ3, CFAP77, ISG20L2, PRKRA, TMED1,
TMEM191C, HEY2, KDM7A, AEBP1, FAM120A, MBD4, PNMA8B, AHCYL1, TNFAIP8, MTERF2, ZNF292, CCT2, WDR83OS, HSP90AB1, MTX1, THOC5, RABIF, LAMB3, PSMA1, OTUB1, RNF168, C5AR1, MCM4, ZNF726, MED31,
CHI3L2, PRORP, FRMPD1, MINDY2, NUDT9, SMARCAL1, KLC1, ADAM9, VPS37B, FAAH2, HSPB3, ZNF431, NCAPH2, INSL6, NAA40, SMPD2, GPR107, CCDC18, LEKR1, RPL9, NDUFS2, KANK1, TIMM22, HARBI1, RPL23A,
MDC1, ATM, ANKRD12, MRPL46, LARP7, STK40, ALKBH3, ST3GAL3, MICU1, CHMP7, H2AC6, RABAC1, HTT, ANKRD22, ZNF335, DOCK9, ARHGEF9, WHR1, RAD23B, PPP1R14B, FIBP, ARID3A, CFAP418, FCHSD1, ITGAV,
PPFIBP2, ROPN1L, RSPH1, CDC123, WWC2, MAF1, NCOA4, GRK6, FBXL6, KDM8, GCSH, ZNF404, PFAS, LSM2, CNDP2, DSE, PPP1CB, EAF1, USP5, RBX1, PPP2R1A, ESS2, SLC12A6, H1-4, EXOSC2,
PARK7, SPTBN1, FAM25G, RETSAT, POLD4, EXOSC1, AKAP17A, ZNF699, CT62, IFFO2, TRAF2, POLG2, IDS, EHD1, FHIP2B, HAS2, DSTYK, HEMK2, NRSN2, ZBTB12, C1GALT1C1, CCSER2, TSPAN9, DDX18, HAUS8,
APRT, BEND3, UTP11, APH1A, CWC25, LRRC9, KIAA1958, ZNF446, TBCK, RXRA, THTPA, TRIM5, HS1BP3, MTMR9, MINPP1, TRIAP1, PGAP4, RCC2, SFMBT1, SNX19, ANKMY1, ZNF341, CEP290, NIPSNAP2, STIM1,
RASGRP3, RABGGTB, NSMCE1, SLC35B4, PATJ, TES, REV3L, ATP6V1G1, ZNF550, CIAO2B, ADGRL1, FBRSL1, LRP4, NFKB2, TMUB2, TMEM245, PIAS4, HMBOX1, PPP1R3D, TTF1, OVCA2, PRDM10, VWA7, NHS, GPD1L,
EHD3, ADGRL2, MINDY1, SEMA5B, HOXA4, AP3B2, MPHOSPH9, EIF2AK3, GPI, PHKG2, CTTN, ATP2C1, KHSRP, ZNF219, YIPF5, RPL24, ATF5, CAV2, RTN4, FBXO47, GLMP, NXF1, FBXO21, REXO2, RFX1,
UBR2, CACNB3, SF3B1, SLC9D1, BMP2K, RO60, TMEM70, KRI1, PPP3CC, MKRN2, RFC3, ZCCHC14, TMEM39B, IL32, RNF139, SLIRP, VMP1, MAST2, POP7, EMX1, ZNF236, TBC1D20, ATXN10, SRFBP1, TMEM258,
DPH5, ZNF169, SMNDC1, NAA80, ILF3, IMPACT, ZPR1, FCF1, LMO4, PCMTD2, MYL5, PARP4, KRT80, ZNF441, MAST3, MMP10, MICU3, CNTRL, CFAP68, BMP6, PCM1, TDRD3, BUB3, PEX5, MAML2,
PYURF, CLN8, SNAPC2, PAQR7, LAMTOR1, RPS3, CBX1, MTF1, PRELID3A, NRAS, PNPO, LARP1, RPS18, LNX1, MAN1A1, BCL2L1, CLSPN, PDE6D, POU6F2, PDCL, KIF17, MUC1, RANGAP1, LMAN2L, TARDBP,
SLC25A45, MYO9B, CPOX, CDC5L, TRIM14, SLC46A1, SNRPD2, DNAAF8, ZNF593, COA8, DMPK, CGGBP1, SVOP, BCO2, ZC3H13, TTC8, FAM13B, KCTD14, PPP4R2, SRBD1, COG2, ANP32B, NRM, KCTD20, AP4E1,
ASAP1, HNRNPU, RASD1, SMAD4, TMSB10, RPL39, GAR1, CRY1, MDFI, SLC25A4, UFL1, PLEKHM1, CTSF, SAPCD2, GTF2IRD1, CD300LG, CTIF, LRBA, TBC1D32, EPHA4, AP3D1, LFNG, MAPK14, ERCC2, ZNF213,
CISH, CCDC86, SLC16A6, TADA2B, POLE4, LRP2, SEC11A, TBC1D17, SP1, CDCP1, TP53, ARHGAP4, PCYOX1, GNPNAT1, SLC46A3, SLC41A1, CCDC22, PRPF38A, IL1R2, NDUFC1, UBFD1, MALSU1, RFT1, SNX16, CSTF1,
PRRC1, APP, TKT, PRICKLE3, DSCC1, SOCS3, NOP14, FOXJ3, PPP3R1, MAP2K7, DICER1, CTU1, MC1R, PLAC1, STAT4, MESD, ZBED5, CCDC71L, ALPL, RPL18A, AP1AR, APOBEC3C, TFDP2, TMEM106C, PCSK5,
RBM39, TSHZ1, ARHGAP33, ELOC, ST3GAL1, TOP2B, METTL4, RAB3D, HMGN2, G3BP2, NOLC1, ERMARD, H2BC12, RRBP1, RPS15A, PML, ZDHHC2, TMEM97, MDM4, STARD10, REXO4, THOC1, TAS1R1, CASTOR3P, SLC25A6,
PLEKHN1, SOX6, MRM3, ELAC2, PIBF1, PPEF1, DPP3, PACSIN2, PSMC2, ACTN1, RUNDC3B, COL11A2, LARP4, CARD8, PRICKLE4, ARHGEF17, PHLDA2, DGCR2, ASAH2B, ITGB5, AQP5, UGDH, NATD1, RELA, RHEBL1,
GABPB2, BTBD19, FAF1, GAS6, TPRG1, TMCO4, PAPOLA, DUSP11, AMMECR1L, ARL3, PTAFR, PRSS12, WDR43, VCF1, HARS2, RMP64, DCAF13, POC1A, ADAM8, COX17, SPINK9, EXTL2, LSM14B, MRPS21, RABEP2,
PGPEP1, TP63, SEC31B, ZMYND8, EXOC6B, BCL6, PGM1, NEURL4, ENGASE, PPIF, STK25, CALM1, ADRA1D, GMNN, ADSS1, GPATCH2, NPC1, SGK3, GCC1, ZNF232, PTPRS, C1orf116, FANCD2OS, TMCC2, EYA1,
SLC10A7, EIF5A2, TRAPPC2B, GAS2L1, TCTN3, GMPR2, PET117, AOC2, ZNF414, LAMTOR2, HLA-DMB, FAM220A, TTLL4, MED30, TRIM52, TIMM9, CEP19, ATG5, CCNG1, FASTKD4, SAFB, SF3B3, KIAA0319L, MGA, ARMCX5,
NPLOC4, UBAP1L, PTK2B, PSMB10, SMTN, EML1, PACRGL, SETDB2, PSMD12, CTTNBP2NL, ARL2-SNX15, PTCD1, CHRAC1, ISY1, DIO1, SLC29A3, BOLA1, GARIN5A, KREMEN1, C3AR1, ATP5IF1, FNDC10, NPW, IRF2BP2, MCTP1,
AKTIP, TNFSF13, BBX, VPS41, SLC25A51, FKBPL, NIPSNAP3A, PSMA4, TASOR, C22orf23, RNF175, METTL18, ATRIP, MCUB, C20orf141, CELF3, SDR16C5, RGS19, RANBP10, TSACC, JPT1, SDCBP, NAA20, PLCZ1, APOA5,
ARL13B, ATP5MJ, ZNF552, PLEC, FZD4, LOC441493, ENOX2, RAB4B, WTAP, ELP5, HNRNPL, ELP1, FNDC5, MTFR1L, EML4, CASP10, MEF2C, RPL36A-HNRNPH2, INHA, SMARCD3, GDPD1, STT3B, ERCC1, PMVK, DDX39A,
SNRPB, SACM1L, GRM8, HPS6, VCL, TRMT6, FAM76B, DNAL1, PTPN22, KPNB1, ARHGAP1, LPAR3, INCENP, PLAC9, HSP90B1, TTC27, FSCN1, HROB, COPZ1, ZNF230, NELFCD, C3, RALGAPA2, ZNF233, EBP,
CLTB, PDE2A, TDRP, TMEM238, METTL8, ALOX5AP, ZNF808, POMT1, PLTP, FER, DUSP4, PHF11, LIN9, ORC4, SCNN1G, GTF3C6, TTC23L, GHDC, CAPN5, NME3, MMP15, THADA, SETX, ATP6V1G2-DDX39B, GOPC,
KHNYN, RHPN1, ZFYVE26, PARP11, POLRMT, KMT5C, SF3B4, ZYG11A, LPAR2, USF1, UBE2V1, DAXX, ETV1, MTCL2, MTHFR, DCST2, KIFC1, AKAP8, FBXL4, POM121C, DLK2, CUTA, HYI, CMTM6, OXCT1,
YWHAH, EIF3D, SLC35F6, GMCL1, ZKSCAN3, TSLIG1, EFCAB12, HADHB, PCK2, GLCE, LIMS1, PIR, ANXA11, PHKB, TSTD1, FAM221A, CEP63, GJB4, CNKSR1, PDK2, PPIE, ITGA6, MAT2B, SVIP, MRPL45,
LRRC4, EIF2D, RDH5, EBPL, GTF2H3, ZDHHC13, DNAJC21, ATXN2L, DUSP22, NMT1, MSL2, STING1, QTGAL, PVR, CTSS, SGMS2, IRX2-DT, ZNF133, RNF170, PANK1, ARHGAP22, PCNT, KDF1, CACNB1, PAIP2,
SRI, POLR2I, SLC35A1, OPRL1, MSRA, NECAP1, NSUN3, B3GNT4, ABHD5, ZNF585A, ARFGAP3, CES2, TASOR2, CPSF3, SAMD8, PMFBP1, GAPDH, PYGL, COA6, NHLRC1, PLEKHG4, TDRD10, CHCT1, ANKRD13C-DT, RNF8,
FAM76A, ADO, COL27A1, JAK3, INPPL1, CEBPA, CYB5D2, RAP2B, CEP164, EDAR, RPRM, ADIPOR2, CDC40, YARS2, CHCHD1, NOL11, WDR7, DUSP7, KLHDC9, EVL, CC2D1B, REXO1, SAMHD1, TZMP1, CHMP4B,
FAM168A, PEX7, LAP3, IQCK, DNAJC13, TCF4, HOXD3, TRPM7, LOC730098, RAET1G, GGACT, SOX12, SPRR1B, TSR2, ARID5B, PIK3C2B, PTOV1, BORCS7-ASMT, ZNF383, MYCBP2, C1RL, ALDH1A2, REEP6, HDAC1, KAT7,
FOSL1, C2orf76, METTL23, CES3, OSR2, DOCK10, THEM6, RAB27B, EEF2KMT, PLAGL2, PSMA3, NUDT16, ELOB, RNF41, EXT1, PPM1A, RAB5B, PPP1R35, LCE1E, ZNF117, TSPAN31, BPGM, TUBAL3, XPO1, SLC38A3,
DAD1, OLFML2B, CEP44, NPM3, KCNH1, GATC, RAPGEFL1, HACE1, COPA, SELENOH, ATP1A1, SAXO6, ZNF581, CUL9, SYNE2, PLCH1, TAOK1, CCNJL, PIK3CD, ARID3B, RRP36, FKSG49, UTP23, PDE8A, SOX7,
S100A12, GTF2F2, SDR42E1, UBTD1, TMEM156, MAFA, ZNF705A, ABHD3, C6orf47, BORCS8, MYOT, SIAE, CASP6, CD68, C1QTNF1, PALLD, PDE4C, ATP5PB, ASB6, JPT2, MLLT1, SLC25A15, PITPNA, CENPM, CDK5,
NICN1, MTHFD2L, CAPN15, FANK1, SLC51B, ZSWIM8, PBK, TEX264, NUP62, TXNRD2, CAMSAP2, FAXDC2, GPX8, POU6F1, ZFX, AUP1, PRDX3, DDI2, SUCLA2, MYLIP, CDH15, MAPK7, COMMD2, PAK4, KLK10,
DCDC2, EIF4E, SCGN, RGMA, AREL1, CCNYL1, PLEKHG2, SCAI, SDCBP2, CDCA3, MAN2B1, SENP6, TRAM1, TMEM222, RBM4B, MTHFD1L, MFSD1, MYORG, MTMR4, BTG1, IFNK, PSMD13, ZNF184, CNNM4, GSTA4,
SYVN1, OGFOD3, CD109, PHB2, SPCS2, SART1, EEF1A2, C5orf34, SIK3, CAMKK2, TBC1D12, DHODH, PTGES3L, STRADA, ELMO1, APOBEC3B, TXNDC9, SCAF1, CYRIB, ADGRE3, PDGFC, SLC35B1, PFN1, CDK18, ATP1B1,
CPNE1, ZDHHC16, TCP1, NEFM, NUDT3, SLC22A11, GFER, FN3K, SBDS, HNRNPA3, LOC102723971, FAM86B2, RGS16, KLHL42, DMAC2, WDR4, C9orf40, IRF2, CNTNAP2, DENND4B, PRMT1, KANSL2, INTS7, ANO6, EYA3,
PA2G4, EP300, GPR155, PIN4, CDK12, IL2RB, PHF20L1, BIN1, TOGARAM1, TEC, ABT1, IVD, MRFAP1, CDKN1A, MT1X, MYCL, G2E3, ZFYVE1, CEP350, PGK1, BLCAP, MED16, XKR9, RNF149, OVGP1,
KRTAP4-6, CBX3, SUN2, EMP2, SERPINB8, CCDC39, FOXA3, SIRT2, GPR183, RNASEK-C17orf49, WSB1, LRRC37B, STOX1, IFT22, GNPTAB, TAF9, ZNF732, FAM89A, LIMK1, CDC42EP4, LAMC1, TMED4, CWC27, ZNF621, TVP23B,
WAPL, CYLD, DHPS, SUFU, CPSF7, CSTF2T, DEGS1, VRK2, GIN1, SDC2, SRPK1, TMT1A, ERAP1, LRRC57, ZSWIM3, NEMP1, VDAC2, ZFP91-CNTF, DMXL1, LRRIQ3, PEX2, XBP1, WDR47, BCAR3, RND2,
INKA2, WNT3, C18orf21, EEIG2, CDC16, NBPF3, RPL39L, GBP5, TMEM41B, MALT1, NELFB, RSBN1L, OVOL2, NCAPH, GPR158, EPHB3, H6PD, RLF, SERINC5, SMIM5, CDS2, ARMC10, RND3, ATXN3, DHRS7B,
SPIRE2, PI4K2B, DHFR2, FNDC11, CEP104, SKA3, EML6, MLXIPL, GTF3C2, HACL2, NOP9, PSMB3, CDC50B, HEXIM2, POLR2L, FAM135A, NR2F2, MFSD2A, IKBIP, RAB40B, SLC44A2, TBC1D2B, TPR, ZNF629, LMO1,
NOP53, ACADSB, KDM3B, SIAH1, WDR93, DHRS4L2, HECTD2, TAOK3, STK10, MRPL32, PLEKHB2, CIITA, SEMA6C, LMLN, SLC39A9, IPO7, GALT, FAM162A, SEC22A, SH3RF1, BRD2, MPP7, ATP5MF, SLC49A4, GPRIN1,
RNF135, CCPG1, S100A6, VRK1, PSMC3IP, TMEM267, RGS20, DST, PNKD, RILPL1, GOSR2, BAZ1B, SSMEM1, UVSSA, CARD6, SERINC2, PTK6, EPHA2, CPEB3, POLR2F, TCTN2, VAPB, ZFP28, SLC2A9, TMEM268,
MMS22L, SLC38A10, RPLP0, ARL16, SNX25, CRK, SLC2A1, PSMC5, ZNF107, SLC27A4, ZNF823, TIPARP, DBF4B, NDUFS1, AUTS2, STAMBP, TRIM45, TIPIN
